Organism: Mus musculus
Source: Mouse Genome Informatics, Mammalian Phenotype annotations of single-gene genotypes

Genes whose perturbation gives this phenotype (2):
- Mfng (MFNG O-fucosylpeptide 3-beta-N-acetylglucosaminyltransferase): Mfng<tm1.1Cfg>/Mfng<tm1.1Cfg> PMID:23118208
- F3 (coagulation factor III, tissue factor): F3<tm1Dwr>/F3<+> PMID:15961065

Phenotype: increased circulating factor XI level
increase in the concentration in the blood of factor XI, also known as plasma thromboplastin antecedent, one of the serine proteases of the coagulation cascade
Identifier: MP:0020985
Synonyms: elevated circulating factor XI level
Parent terms: is a increased circulating enzyme level; is a abnormal circulating factor XI level
